gamma-aminobutyric acid signaling pathway
Canis lupus familiaris, Gene Ontology annotations

The series of molecular signals generated by the binding of gamma-aminobutyric acid (GABA, 4-aminobutyrate), an amino acid which acts as a neurotransmitter in some organisms, to its receptor on the surface of a target cell.

Identifier: GO:0007214
Synonyms: 4-aminobutanoate signaling pathway; 4-aminobutanoate signalling pathway; 4-aminobutyrate signaling pathway; 4-aminobutyrate signalling pathway; GABA signaling pathway; GABA signalling pathway
Parent terms: is a cell-cell signaling
Aspect: biological process
Evidence codes: IBA biological aspect of ancestor; IEA electronic annotation

Genes annotated directly: involved in, IEA (14):
GABRA5, GABRA4, GABRA3, GABRA1, GABRG2, GABRB3, GABRG1, GABRB2, GABRA6, GABRA2, GABBR1, GABRG3, GABBR2, GABRD

Genes annotated directly: involved in, IBA; IEA (4):
GNAI2 GPR156 PLCL1 PLCL2
